isthmus proper
Mus musculus, Enrichr library Allen Brain Atlas

Set type: genes expressed above or below the brain average in a brain structure
Resource: http://www.brain-map.org/

Up-regulated or higher (301):
Arl9, C3ar1, Vsig10l, Zfp219, S100a6, Lgi4, Prss57, Grid2, Tsen15, Fbxw8, Slc9a3, Pcp2, Atpsckmt, Sars2, Myo15a, Tnc, Neurod1, Nipal1, Zic2, Irx4, Mmp21, Nid1, Spem1, Ly6g6d, Il1f10,
Nlrc3, Oas2, Map3k6, Senp8, Dock5, Brdt, Lrriq4, Pfkfb1, C16ORF93, Bnc2, Lrig3, Slc22a4, Tbpl2, Aebp1, Ggps1, Tjp2, Mmp27, Tmem86b, Plxdc1, Ankrd44, Fen1, Ugt2b5, Or51d1, Hnf1a, Map3k14,
Slc30a8, Rpgrip1l, Knl1, Slmap, Sema7a, Efcab9, Dkk1, Klhdc7a, Arsi, Dtl, Slc4a4, Drd5, Dhx35, Ripor3, Ppl, Or13d1, Wbp2nl, Fgf7, Cited1, LOC730159, Gata4, Spint4, Smc2, Pth2r, Csf2ra,
Slc38a11, Ppil4, Fcgrt, Gjd3, Cenpi, Or8i2, Ntn1, Gdf10, Upk3a, Ikzf4, LOC100507656, Cst6, Or4b1, Metrn, Itpr3, Ap1s2, Fcrl1, Pxk, Pnma3, Il12a, Me1, CTRB2, Adgrg6, ZNF449, Myl2,
Sult6b1, Mustn1, Fam181b, Anxa1, S100a13, Or4k2, Gpr176, Catsperg2, Lhpp, Casq2, Lipk, Itga8, Phtf1, Ptch1, Lypd6b, Sycp1, Palld, Taf4b, Hbegf, Rnf111, Exph5, Mrc2, Cd209b, Cecr2, Heatr5a,
Cad, Rpain, Pax5, C5ORF63, Tuft1, Cep76, Xcr1, Spic, Apoh, Sema3f, Coxfa4l2, Adam30, Cfh, C15ORF39, Slc6a12, Cpxm2, Kitl, Map7d3, C11ORF53, Errfi1, Txndc2, Cd93, Fam151b, Arhgap5, Fam120c,
Mmp10, Gldn, Lilrb4a, Zfp551, Cyth4, Acsbg1, Wnt5b, Prr16, Ninl, Decr1, Gstcd, Ptprc, Timp4, Slc16a3, Lpcat2, Cnot6, Cd80, Col1a2, Col1a1, Cyb5r2, Mcat, Ogg1, Ephb1, Slc26a11, Cfap184,
Stk17b, Pdcl2, Slc25a43, Taar9, Lhx1, Kcnk5, PCDHGB3, Parp12, Pign, Il1rl1, Col18a1, Csf3r, Plcxd3, Stbd1, Crygn, Ube2l6, Hpse, Rps6ka1, Mecp2, Tspo2, Zfp711, Zic3, Hmgcll1, Psd2, Polg2,
Adsl, Tas2r131, Rbm39, En2, Mbd3l1, Vsx1, Usp6nl, Spag11b, Crbn, Nek2, Nid2, Slc6a20b, Rgs9bp, Chd7, Pou4f3, Sun3, Csrp3, Ddx51, Pou4f2, Xaf1, C3ORF58, Papolb, Crygb, Hus1, Kcnj1,
Washc4, Phf8, Paqr6, Wrn, Slc47a1, S100a14, Cst5, Klk10, Tstd1, Ptprm, Cbln3, Tll1, Rhoh, Usp18, Zfp28, C1ORF185, Ifna4, Rps20, Nr6a1, Rtkn2, Gng13, C12ORF29, Calcb, Neurod4, Appl2,
Prkag3, Btnl9, Abca1, Peds1, Iqcf5, Itih2, Ankrd53, Shroom4, Vgll1, ZNF189, Pbk, Foxd1, Crybb2, Hepacam, Efna2, Tmem64, Amigo3, Haus6, Nek3, Serpinh1, En1, Tespa1, Fermt1, Stx18, Krt14,
Zbtb44, Kcnmb2, Cip2a, Il24, Mageb5, Rpe65, Atp2a3, Rras, Clec11a, Col4a6, Mybpc3, Zfp90, Tex13b, Tacr2, Wdfy2, Lrrc19, Kctd19, Magee2, C19ORF38, Nhej1, Gpr149, Mad2l1bp, Batf3, Spint1, Bmp8a,
Commd7

Down-regulated or lower (300):
Abcb4, Acap2, Acmsd, Adamts18, Adamts6, Aldh3b1, Alkbh8, Alpk3, Angel2, Ankrd28, Ankrd34a, Ap3b1, Apcs, Ar, Arhgap25, Arid5a, Arl15, Arl6, Arpc1a, Arpc5, Asb14, Ascl2, Asnsd1, Atg9b, Atp11b,
Rad54l, Azin1, Bcl2l2, Bcl3, Bcorl1, Bysl, C10ORF62, C12ORF10, C16ORF52, C19ORF57, C20ORF141, C20ORF173, C22ORF23, C2ORF57, C2ORF88, C9ORF131, Cadm2, Ccdc117, Ccnh, Ccnj, Cda, Cdca7, Cdk5rap3, Cdkl4, Celsr3,
Cetn3, Cfap52, Chek1, Clca2, Clpx, Cnga4, Cnmd, Cnot1, Cnot6l, Cnot8, Col2a1, Col4a4, Col6a6, Commd10, Coq8b, Ctss, Cwc22, Dbnl, Ddx3y, Depdc7, Dlgap5, Dnaja4, Dnttip2, Dph3, Dus4l,
Eaf2, Egr4, Eif2s1, Emd, Enpp3, Entrep1, Eps8l1, Erap1, Evc, Evi2b, Exoc7, Fah, Fam53a, Fam53c, Fbxl6, Fcf1, Fcgr2b, Fgl1, Fmnl3, Fosl1, Gas2l1, Gas2l3, Gemin5, Gfral, Gng7,
Gp6, Grhl1, Gtf3c5, H2ac15, Hacd4, Hao2, Haus1, Hdgfl2, Heatr1, Hey1, Hivep3, Hlx, Homer2, Hoxb3, Hsd17b10, Hsd17b14, Ifit1, Ift56, Il6ra, Ilkap, Ip6k2, Ipo13, ISY1-RAB43, Izumo1r, Jam2,
Jund, Kctd20, Klhl21, Klhl26, Klrb1, Kprp, Krt17, Krt84, Krtcap2, Lama4, Larp1, Lemd3, Lgals12, Lin9, Lmo7, LOC102288414, Lrrc55, Lrrc8d, Ly6g6c, Lypd3, Lypd4, Maco1, Marcksl1, Mark4, Mb,
Mcm4, Mettl14, Mid1, Mier2, Mindy1, Mkln1, Mr1, Mrpl30, Mrps23, Mrps31, Mthfr, Mtmr6, Mtx2, Myl12b, Myl6b, Myo5b, Mzf1, Nck2, Nectin2, Nfatc1, Nin, Noc2l, Nos2, Nuak1, Obscn,
Olfml1, Or10v1, OR4C45, Or4m1, Osgin1, Otor, Paics, Pag1, Pard3, Pcgf1, Pdc, Peli1, Pex11a, Phf21b, Phox2a, Pkd1l2, Pkn2, Plac8, Plaur, Plin1, Pnpla2, Poc1a, Ppil1, Ppp1ca, Ppp1r2,
Ppp1r9a, Prkab1, Prox1, Prpf40b, Prr14, Prss50, Psmd8, Ptgs2, Ptrh2, Pyroxd2, Rbm4b, Rd3, REG1A, Rfc3, Rfx3, Rgs4, Rnf121, Ros1, Rpap3, Scn10a, Sec16a, Sec63, Selenon, Sft2d2, Sgip1,
Sh3rf3, Shmt1, Sim1, Slc10a1, Slc25a17, Slc25a32, Slc35b3, Slc35d2, Slc5a8, Slc5a9, Lat2, Slpi, Sltm, Smtnl2, Socs3, Socs6, Spag7, Spata13, Spata24, Spata7, Spn, Srbd1, Sult1c2, Surf4, T,
Taf12, Tarm1, Tbck, Tfap2d, Thumpd1, Timm22, Tipin, Tlcd2, Tll2, Tlr9, Tm7sf2, Tmem120b, Tmem121, Tmem209, Tmem237, Tmlhe, Tmtc3, Tnn, Tnpo3, Tpp2, Traf5, Tsen34, Ttl, Txn2, Txndc11,
Tyrobp, Ube2o, Ubxn6, Uchl5, Utp18, Utp25, Vps11, Vps26a, Vps28, Vps4a, Wdr74, Wdr86, Wnt16, Xrra1, Ybx1, Yes1, Ythdc1, Zbtb2, Zdhhc21, Zdhhc5, Zfp3, Zfp579, Zhx1, ZNF565, Zscan12
